Regulator (lncRNA or gene): CTNNB1 (catenin beta 1)
Species: Homo sapiens
Database: LncTarD

Positively regulated targets (4):
- HOTAIR (HOX transcript antisense RNA): Triple-receptor negative breast cancer, transcriptional regulation, cell growth(+); PMID 25883211
- KCNQ1OT1 (KCNQ1 opposite strand/antisense transcript 1): Colorectal cancer, transcriptional regulation, cancer progression(+); PMID 26868975
- PRECSIT (p53 regulated carcinoma associated Stat3 activating long intergenic non-protein coding transcript): Hepatocellular carcinoma, WNT/beta-catenin signaling pathway(+);cell viability(+);cell proliferation(+);cell migration(+);cell invasion(+);cell growth(+); PMID 31691159
- RMRP (RNA component of mitochondrial RNA processing endoribonuclease): Colon cancer, transcriptional regulation, WNT/beta-catenin signaling pathway(+);Hippo/YAP signaling pathway(+); PMID 26415221
